Organism: Arabidopsis thaliana
Source: Plant Cistrome DAP-seq (O'Malley et al. 2016)
Assay: DAP-seq on native, methylated leaf genomic DNA
Peaks: 598
Target rule: peak summit from 1,000 bp upstream to 200 bp downstream of the gene start

Genes with a peak near their start (137):
CLC-D, MYB105, AT5G54970, AT5G03430, AT3G29240, CESA1, AT5G41450, AT4G21865, AT2G08986, AT5G10340, AT5G49280, AT5G60010, OEP16-1, AT5G61290, ABR1, ERF11, AT1G55365, XT2, AT2G01010, PDF1.5, AT5G60000, Nek7, AT1G15825, LRS1, AT2G01422,
AT4G15460, AT3G15520, ADS2, AT3G15180, CSI1, ATA1, IQD3, RLK902, SLK1, GALS1, POM1, AT3G13500, AT5G39410, HPR3, MPK20, AT3G26950, MSR1, AT4G21740, PRP2, NDF5, AT3G41979, AT3G13840, AT4G19410, AT4G01400, AT1G15830,
PP2AA2, AT2G42320, AT4G39838, BUBR1, AT1G05730, AT2G26090, MRPL11, LHCB6, BSK7, AT3G08650, ROC3, AT1G04684, AT3G52285, AT2G45161, AT1G13930, AT1G19960, MSRB2, VAB1, AT2G47610, CAK4, ADK1, AGP18, AT4G22240, AT3G04320, AT4G08867,
MES3, AT4G11745, AT2G42170, AT2G01023, AT4G23030, AT1G24148, MCT2, AT5G14990, GH9B8, AT3G04310, AT3G01430, AT2G07687, AT4G32530, AT2G42885, GIK, AT1G30920, TLP-3, ABCG5, EMB3135, AT3G49230, AT5G43410, PAR2, DPA4, AT3G19370, AT3G57780,
AT3G48460, AT1G05860, AP4.3A, SNRK2.5, CYP96A5, AT2G01021, AT5G61412, AT4G01410, AT3G41762, AT5G16200, AT1G26650, AT4G21930, AT1G44990, AT1G11850, AT5G50423, XIB, CESA2, AT1G76020, OVA5, AT3G46050, AT4G09560, RPE, GOS12, UBP7, RAD23A,
CDC48C, AT4G10270, AT1G26640, SUVR4, RACK1C_AT, NP3, BSK10, U2.2, AT3G58220, BGAL3, AT2G01020, AT1G27890

Regulon: AT3G16280 binding targets
Family: AP2EREBP
Product: Integrase-type DNA-binding superfamily protein
GEO sample: GSM1925027
